HP_BASAL_GANGLIA_CYSTS
Homo sapiens, MSigDB 2026.2.Hs, Human Phenotype Ontology

Basal ganglia cysts

Exact source: HP:0006799

Members (9):
ADAR, CPT2, GFM1, LONP1, MT-ATP6, NIT1, NUP54, NUP62, PDHA1
